Asparagine Synthetase Deficiency
Homo sapiens, Rat Genome Database disease ontology annotations

Identifier: DOID:9002524
Synonyms: ASNSD; ASNS Deficiency; ASNS-RELATED CONDITION; CONGENITAL MICROCEPHALY - SEVERE ENCEPHALOPATHY - PROGRESSIVE CEREBRAL ATROPHY SYNDROME
Parent terms: is a microcephaly; is a Metabolic Brain Diseases, Inborn; is a Psychomotor Disorders; is a amino acid metabolic disorder
Evidence codes: IAGP association of genotype and phenotype

Genes annotated directly (2):
- ASNS (asparagine synthetase (glutamine-hydrolyzing)): IAGP from OMIM
- CTLA4 (cytotoxic T-lymphocyte associated protein 4): IAGP from ClinVar PMID:25741868
